Organism: Mus musculus
Source: miEAA, GO Annotations indirect mature

microRNAs (60):
mmu-let-7a-5p, mmu-let-7b-5p, mmu-let-7c-5p, mmu-let-7d-5p, mmu-let-7e-5p, mmu-let-7f-5p, mmu-let-7g-5p, mmu-let-7i-5p, mmu-miR-10a-5p, mmu-miR-10b-5p, mmu-miR-1199-5p, mmu-miR-122-5p, mmu-miR-129-5p, mmu-miR-140-5p, mmu-miR-149-5p, mmu-miR-186-5p, mmu-miR-1896, mmu-miR-1930-5p, mmu-miR-1953, mmu-miR-1961, mmu-miR-202-3p, mmu-miR-24-3p, mmu-miR-298-5p, mmu-miR-29a-3p, mmu-miR-301b-3p,
mmu-miR-3064-5p, mmu-miR-3082-5p, mmu-miR-3085-3p, mmu-miR-3097-3p, mmu-miR-3100-5p, mmu-miR-3104-5p, mmu-miR-329-3p, mmu-miR-339-5p, mmu-miR-343, mmu-miR-344g-3p, mmu-miR-3473c, mmu-miR-3474, mmu-miR-34b-5p, mmu-miR-350-3p, mmu-miR-362-3p, mmu-miR-449a-5p, mmu-miR-450b-3p, mmu-miR-451a, mmu-miR-466f-3p, mmu-miR-466i-3p, mmu-miR-466m-3p, mmu-miR-466o-3p, mmu-miR-467f, mmu-miR-511-3p, mmu-miR-5135,
mmu-miR-665-3p, mmu-miR-669f-3p, mmu-miR-695, mmu-miR-697, mmu-miR-706, mmu-miR-709, mmu-miR-717, mmu-miR-760-3p, mmu-miR-873a-5p, mmu-miR-98-5p

microRNA set: cellular response to interferon-alpha (GO:0035457)
